Relations of Homo sapiens PFDN1 in MSigDB transcription factor motif sets, through Pathway Commons

PFDN1 has its expression controlled by NRF1; PAX4.